Curated Gene Ontology annotations of one organism
Evidence codes: ISS sequence or structural similarity

ATP hydrolysis activity (molecular function, GO:0016887)
- P20360 (Actin, cytoplasmic): enables, ISS

phosphoglycerate kinase activity (molecular function, GO:0004618)
- PGK (Phosphoglycerate kinase): enables, ISS

Organism: Moneuplotes crassus
